Gene set: lysosomal lumen
Species: Homo sapiens
Database: Harmonizome dataset GO Cellular Component Annotations 2015
Description: The volume enclosed within the lysosomal membrane. (Gene Ontology, GO_0043202)
Link: http://amigo.geneontology.org/amigo/term/GO:0043202
Set type: cellular component

Genes (72):
ACP2, AGRN, ARSA, ARSB, ASAH1, BCAN, BGN, CBLIF, CD1E, CD74, CSPG4, CSPG5, CTSA, CTSB, CTSD, CTSF, CTSK, CTSL, CTSS, CTSV, CUBN, DCN, FASLG, FMOD, GALC,
GALNS, GBA1, GC, GLA, GLB1, GM2A, GNS, GPC1, GPC2, GPC3, GPC4, GPC5, GPC6, GUSB, HEXA, HEXB, HPSE, HSPG2, HYAL1, IDS, IDUA, IFI30, KERA, LGMN, LUM,
NAGLU, NCAN, NEU1, NEU4, OGN, OMD, PDGFRB, PLBD2, PRELP, PSAP, RNASET2, SCARB2, SDC1, SDC2, SDC3, SDC4, SGSH, SMPD1, TCN2, TPP1, TXNDC5, VCAN
